# NFATC2 (nuclear factor of activated T cells 2)

Organism: Homo sapiens
Source: ChEA3 tissue library, circulatory
Content: genes co-expressed with the factor in samples of this tissue

Co-expressed genes (300):
CYTH1 BCL2L11 PHACTR4 ARID3B KLF6 IFNAR2 STAP2 TNFRSF1B RGCC ABCD4 LBR PLCXD2 FAM117A MYLIP GIMAP7 TAF3 MYO5C ELF1 TRBC2 EPB41 P2RX7 LY6G5C TSHZ1 PDE4B VAMP8
CARD16 NFATC1 SEMA4D WHAMM CALM1 BTG1 ARL4A LRMDA ELMO1 XPA RP11-927P21.5 CXCL16 STX11 LAPTM5 HVCN1 NFATC2IP HCLS1 MERTK ING3 TIPE1 GGA2 SOX7 SNN LYN MSH5
FOXO1 CASP2 ERG ARID5A ARHGAP27 LRRC28 FRMD4B P2RX4 KIF21B CCDC88C TNFSF10 CDC14A LPAR6 RNF38 TMEM273 SDCBP GIMAP2 AC008155.1 LRRC8C GATA2 SEMA4A TGIF2 AUTS2 ICOSLG GIMAP1
MTSS1 DCP1A SON INPP5D LRRC8B TNRC6C RCOR1 IGF2BP1 RP11-288E14.2 ZNF706 RPS2P7 PELI1 DUSP4 NEDD4L RPH3AL ATF7 MANSC1 RP4-612B15.2 AKAP8 ENY2 DACH1 ATP5F1EP2 ZCCHC10 NICN1 ZCCHC14
FAM107B RP11-61L23.2 IER2 CWC25 SKAP2 STX3 MPZL3 TAL1 HLA-E SYNRG CRYBG1 NMI MTND4P35 USHBP1 PRPF38B PRKX SSH2 MSL3 RINL BRD4 HHEX WASF2 TMEM88 ARHGEF15 TACC1
FGD5 RPL7P13 RPL21P10 MAP1LC3B2 RTF1 RP11-64K12.1 RP11-192H23.4 RP11-122G18.7 MIDEAS PTPRE H3P6 MTND4P12 STRBP BEX4 NHSL2 BAZ1A PRXL2A GMFG RP1-161C16.1 RASGRP3 RPS4XP11 MTATP8P1 SMAD1 FOSB CBL
ZDHHC14 TLNRD1 PTMA RPL17P41 HOXA9 RBM48 UBBP1 TPD52 RP11-134F2.7 MTND4LP30 GNGT2 KIAA1671 CIDEB FTH1P4 SRRM1 DAZAP2 NBPF9 CRY1 NBPF11 HOXA5 AC009413.2 AC105399.2 LIMS1 AC255361.1 RASAL3
RPL15P20 KLHL6 RP11-157G21.2 CYRIA ZNF620 RP11-745O10.4 LONRF3 SHROOM4 ARID4A SULT1C4 ARHGAP42P5 RP11-440K22.1 VSIG1 MAPRE2 ISG20 AL354828.2 YBX1P10 EZR CD96 CTD-2062F14.2 B2M PRP4K MIS18BP1 AC007365.4 CCDC120
AC092933.4 TESK2 SELENOK GPR183 PASK RP11-416L21.1 MTCO1P40 RRN3P3 RP11-34P1.2 HLA-DQB1 TMSB4XP4 SRSF8 RPS3AP54 PPP2R5A NLRP12 RP11-208P4.1 SH3BP5 CPPED1 IL3RA PCDHGA10 RPS2P28 TSPAN14 CMIP HLA-DRA CD8A
TNFRSF14 PTGER4 CTB-63M22.1 ERC2 RP11-10G12.1 ANOS2P FTH1P3 RBBP6 BAG1 RP11-435P24.2 RPL6P25 DCAF12L1 RPS8P3 BCL6B NBPF12 CLEC1A ELK3 CABP4 CTD-2027G2.1 HERC2P8 CTD-2061E19.1 AC013404.1 SULT1A4 RPL34P26 CLEC2D
LCK WIPF3 NLRP2 KMT2E AFG3L1P SLC25A53 RP1-273G13.1 S1PR1 BCL2L15 HOXA7 HERC2P5 SNRPFP1 ICOS GPR132 RP11-192C21.1 AP000687.1 CCR5 TUBGCP3 CMTM7 CXCR4 BEND7 KLRG1 RPL36AP51 RAB15 SNCAIP
RP11-566K19.12 KLHL23 SLC4A8 DNAAF1 S1PR4 NR4A2 BIRC3 ENTPD1 PET100 CTCF AL691477.1 ETS2 RNF144A FGD3 SLAMF1 CD52 TMSB10P2 EIF4A1P6 AKNA MGC2752 RP4-612C19.1 VWF SLC25A5P6 RP1-181J22.1 CTC-425K20.1
